Gene set: Peritoneal Neoplasms
Species: Homo sapiens
Database: Enrichr library DisGeNET
Set type: genes associated with a disease
Resource: https://www.disgenet.org

Genes (12):
- BRCA1 (BRCA1 DNA repair associated)
- BRCA2 (BRCA2 DNA repair associated)
- CALB2 (calbindin 2)
- CTNNB1 (catenin beta 1)
- IGF2BP3 (insulin like growth factor 2 mRNA binding protein 3)
- MCAM (melanoma cell adhesion molecule)
- MLANA (melan-A)
- MUC1 (mucin 1, cell surface associated)
- PDPN (podoplanin)
- SLC2A1 (solute carrier family 2 member 1)
- VIM (vimentin)
- WT1 (WT1 transcription factor)
